Organism: Homo sapiens
Source: Enrichr library PFOCR Pathways 2023
Set type: genes read from a pathway figure of a published paper
Resource: https://pfocr.wikipathways.org/

Genes (9):
BID, CASP3, CASP7, CASP8, CASP9, FADD, LAT, TNF, TRADD

Gene set: PMC4859980 F1
Study: PMC4859980
